Organism: Homo sapiens
Source: Gene Ontology annotations
Aspect: biological process
Evidence codes: IBA biological aspect of ancestor; IDA direct assay; IEA electronic annotation; IMP mutant phenotype; NAS non-traceable author statement

Genes annotated directly (3):
- PHGDH (phosphoglycerate dehydrogenase): involved in, IMP PMID:33758422; IEA
- PSPH (phosphoserine phosphatase): involved in, IMP PMID:14673469; IEA; IBA
- PSAT1 (phosphoserine aminotransferase 1): involved in, NAS PMID:10637769; IDA PMID:37627284; IEA; IBA

GO term: L-serine biosynthetic process
The chemical reactions and pathways resulting in the formation of L-serine.
Identifier: GO:0006564
Synonyms: L-serine anabolism; L-serine biosynthesis; L-serine formation; L-serine synthesis
Parent terms: is a L-serine metabolic process; is a serine family amino acid biosynthetic process; is a proteinogenic amino acid biosynthetic process
